Disease: Familial Amyloid Polyneuropathies
Species: Saccharomyces cerevisiae S288C
Database: Alliance of Genome Resources disease annotations
Description: Inherited disorders of the peripheral nervous system associated with the deposition of AMYLOID in nerve tissue. The different clinical types based on symptoms correspond to the presence of a variety of mutations in several different proteins including transthyretin (PREALBUMIN); APOLIPOPROTEIN A-I; and GELSOLIN.
Identifier: DOID:9001512
Synonyms: Amyloid Neuropathy Type 1; Appalachian Type Familial Amyloid Polyneuropathy; British Type Amyloid Polyneuropathy; familial amyloid neuropathies; Familial Amyloid Neuropathy, Andrade Type; Familial Amyloid Polyneuropathies
Parent terms: is a Nervous System Heredodegenerative Disorders; is a Familial Amyloidosis; is a Amyloid Neuropathies
Evidence codes: IEA electronic annotation

Associated genes (1):
- YLR001C (uncharacterized protein): implicated via orthology, IEA based on TGFBI (Hsa)
